Set: p75NTR recruits signalling complexes
Species: Homo sapiens
Database: Harmonizome dataset Reactome Pathways 2014
Link: http://www.reactome.org/PathwayBrowser/#/R-HSA-209543
Set type: pathway

Genes (13):
TRAF6, IKBKB, NGFR, IRAK1, MYD88, UBB, UBC, RIPK2, RPS27A, UBA52, NGF, PRKCI, SQSTM1
